Disease: Stargardt disease 4
Species: Xenopus tropicalis
Database: Alliance of Genome Resources disease annotations
Description: A stargardt disease that is characterized by decreased central vision, atrophy of the macula and underlying retinal pigment epithelium, and frequent presence of prominent flecks in the posterior pole of the retina and has material basis in heterozygous mutation in the prominin-1 gene on chromosome 4p15.
Identifier: DOID:0061239
Synonyms: STGD4
Parent terms: is a Stargardt disease
Evidence codes: IEA electronic annotation

Associated genes (1):
- prom1 (prominin 1): implicated via orthology, IEA based on PROM1 (Hsa)
